# regulation of hemostasis

Organism: Homo sapiens
Source: Harmonizome dataset GO Biological Process Annotations 2015
Set type: biological process

Any process that modulates the frequency, rate or extent of hemostasis. (Gene Ontology, GO_1900046)

Genes (78):
- ADAMTS18 (ADAM metallopeptidase with thrombospondin type 1 motif 18)
- ALOX12 (arachidonate 12-lipoxygenase, 12S type)
- ANO6 (anoctamin 6)
- ANXA2 (annexin A2)
- APOE (apolipoprotein E)
- APOH (apolipoprotein H)
- ASIC2 (acid sensing ion channel subunit 2)
- C1QTNF1 (C1q and TNF related 1)
- CAV1 (caveolin 1)
- CD34 (CD34 molecule)
- CD36 (CD36 molecule (CD36 blood group))
- CLEC4M (C-type lectin domain family 4 member M)
- CPB2 (carboxypeptidase B2)
- CYP4F12 (cytochrome P450 family 4 subfamily F member 12)
- CYP4F2 (cytochrome P450 family 4 subfamily F member 2)
- DMTN (dematin actin binding protein)
- EDN1 (endothelin 1)
- ENPP4 (ectonucleotide pyrophosphatase/phosphodiesterase 4)
- F11 (coagulation factor XI)
- F12 (coagulation factor XII)
- F2 (coagulation factor II, thrombin)
- F2R (coagulation factor II thrombin receptor)
- F2RL1 (F2R like trypsin receptor 1)
- F3 (coagulation factor III, tissue factor)
- F7 (coagulation factor VII)
- FCER1G (Fc epsilon receptor Ig)
- FOXA2 (forkhead box A2)
- GP1BA (glycoprotein Ib platelet subunit alpha)
- GP5 (glycoprotein V platelet)
- HPSE (heparanase)
- HRG (histidine rich glycoprotein)
- KLKB1 (kallikrein B1)
- KNG1 (kininogen 1)
- KRT1 (keratin 1)
- LBH (LBH regulator of Wnt signaling pathway)
- LYN (LYN proto-oncogene, Src family tyrosine kinase)
- NFE2L2 (NFE2 like bZIP transcription factor 2)
- NOS3 (nitric oxide synthase 3)
- PDGFA (platelet derived growth factor subunit A)
- PDGFB (platelet derived growth factor subunit B)
- PDGFRA (platelet derived growth factor receptor alpha)
- PDPN (podoplanin)
- PLAT (plasminogen activator, tissue type)
- PLAU (plasminogen activator, urokinase)
- PLAUR (plasminogen activator, urokinase receptor)
- PLEK (pleckstrin)
- PLG (plasminogen)
- PRKCA (protein kinase C alpha)
- PRKCD (protein kinase C delta)
- PRKCQ (protein kinase C theta)
- PRKG1 (protein kinase cGMP-dependent 1)
- PROC (protein C, inactivator of coagulation factors Va and VIIIa)
- PROS1 (protein S)
- PTPRJ (protein tyrosine phosphatase receptor type J)
- SCARA5 (scavenger receptor class A member 5)
- SELP (selectin P)
- SERPINB2 (serpin family B member 2)
- SERPINC1 (serpin family C member 1)
- SERPINE1 (serpin family E member 1)
- SERPINE2 (serpin family E member 2)
- SERPINF2 (serpin family F member 2)
- SERPING1 (serpin family G member 1)
- STAB2 (stabilin 2)
- STX2 (syntaxin 2)
- STXBP5 (syntaxin binding protein 5)
- SYK (spleen associated tyrosine kinase)
- TC2N (tandem C2 domains, nuclear)
- TEC (tec protein tyrosine kinase)
- TENT5A (terminal nucleotidyltransferase 5A)
- THBD (thrombomodulin)
- THBS1 (thrombospondin 1)
- TLR4 (toll like receptor 4)
- TMPRSS6 (transmembrane serine protease 6)
- TSPAN8 (tetraspanin 8)
- UBASH3B (ubiquitin associated and SH3 domain containing B)
- USF1 (upstream transcription factor 1)
- VAV2 (vav guanine nucleotide exchange factor 2)
- VTN (vitronectin)

Link: http://amigo.geneontology.org/amigo/term/GO:1900046
